Organism: Sus scrofa
Source: Gene Ontology annotations
Aspect: molecular function
Evidence codes: IBA biological aspect of ancestor; IEA electronic annotation

Genes annotated directly (2):
- DEGS2 (delta 4-desaturase, sphingolipid 2): enables, IEA; IBA
- DEGS1 (delta 4-desaturase, sphingolipid 1): enables, IEA; IBA

GO term: sphingolipid delta-4 desaturase activity
Catalysis of the reaction: an N-acylsphinganine + 2 Fe(II)-[cytochrome b5] + O2 + 2 H+ = an N-acylsphing-4-enine + 2 Fe(III)-[cytochrome b5] + 2 H2O.
Identifier: GO:0042284
Synonyms: delta-4 sphingolipid desaturase activity
Parent terms: is a oxidoreductase activity, acting on paired donors, with oxidation of a pair of donors resulting in the reduction of molecular oxygen to two molecules of water
